# Short stature (part 3 of 5)

Organism: Homo sapiens
Source: Human Phenotype Ontology gene annotations

A height below that which is expected according to age and gender norms. Although there is no universally accepted definition of short stature, many refer to "short stature" as height more than 2 standard deviations below the mean for age and gender (or below the 3rd percentile for age and gender dependent norms).

Genes with this phenotype in their diseases, continued:
- RRAS2: Noonan syndrome (ORPHA:648, very frequent)
- PAX8: Thyroid hypoplasia (ORPHA:95720, frequent); Athyreosis (ORPHA:95713, frequent); Thyroid ectopia (ORPHA:95712, frequent)
- CDK19: Non-specific early-onset epileptic encephalopathy (ORPHA:442835, occasional)
- FLCN: Potocki-Lupski syndrome (OMIM:610883)
- FGD1: Aarskog-Scott syndrome, X-linked (OMIM:305400, 16/16); Aarskog-Scott syndrome (ORPHA:915, very frequent)
- XRCC4: short stature, microcephaly, and endocrine dysfunction (OMIM:616541, 5/5)
- ELFN1: Dursun-Ozgul neurodevelopmental syndrome (OMIM:621344, 2/3)
- PQBP1: Renpenning syndrome (OMIM:309500, 21/36); X-linked intellectual disability, Sutherland-Haan type (ORPHA:93950, frequent); X-linked intellectual disability, Porteous type (ORPHA:93945, frequent); 2 more
- ENPP1: hypophosphatemic rickets, autosomal recessive, 2 (OMIM:613312, 4/5); Autosomal recessive hypophosphatemic rickets (ORPHA:289176, very frequent); arterial calcification, generalized, of infancy, 1 (OMIM:208000, occasional)
- ZNF148: global developmental delay, absent or hypoplastic corpus callosum, and dysmorphic facies (OMIM:617260, 3/4)
- AFF4: Cognitive impairment-coarse facies-heart defects-obesity-pulmonary involvement-short stature-skeletal dysplasia syndrome (ORPHA:444077, very frequent); cognitive impairment - coarse facies - heart defects - obesity - pulmonary involvement - short stature - skeletal dysplasia syndrome (OMIM:616368, 3/3)
- NKX2-1 (NK2 homeobox 1): Brain-lung-thyroid syndrome (ORPHA:209905, very rare); Athyreosis (ORPHA:95713, frequent)
- RFC2: Williams syndrome (ORPHA:904, very frequent)
- BBIP1: Bardet-Biedl syndrome (ORPHA:110, frequent)
- ABCA12: Congenital ichthyosiform erythroderma (ORPHA:79394, occasional)
- ARID2: Coffin-Siris syndrome 6 (OMIM:617808, 8/8)
- CLDN16: renal hypomagnesemia 3 (OMIM:248250, 1/3)
- ATP6V0A2: wrinkly skin syndrome (OMIM:278250); Wrinkly skin syndrome (ORPHA:2834, very frequent); Autosomal recessive cutis laxa type 2, classic type (ORPHA:357074, very frequent)
- PROP1: Non-acquired panhypopituitarism (ORPHA:90695, frequent); pituitary hormone deficiency, combined, 2 (OMIM:262600)
- BDNF: WAGR syndrome (ORPHA:893, frequent)
- SIX3: Semilobar holoprosencephaly (ORPHA:220386, very frequent); Microform holoprosencephaly (ORPHA:280200, frequent); Midline interhemispheric variant of holoprosencephaly (ORPHA:93926, very frequent); 2 more
- PEX16: Infantile Refsum disease (ORPHA:772, very frequent); Neonatal adrenoleukodystrophy (ORPHA:44, very frequent); Zellweger syndrome (ORPHA:912, very frequent)
- VPS53: pontocerebellar hypoplasia type 2E (OMIM:615851)
- SUCLA2: Mitochondrial DNA depletion syndrome, encephalomyopathic form with methylmalonic aciduria (ORPHA:1933, very frequent); mitochondrial DNA depletion syndrome, encephalomyopathic form with methylmalonic aciduria (OMIM:612073, 8/11)
- MAF: Ayme-Gripp syndrome (OMIM:601088); Aymé-Gripp syndrome (ORPHA:1272, frequent)
- IFT80: Jeune syndrome (ORPHA:474, occasional)
- TCTN3: Orofaciodigital syndrome type 6 (ORPHA:2754, frequent); orofaciodigital syndrome IV (OMIM:258860)
- PEX1: Infantile Refsum disease (ORPHA:772, very frequent); Deafness-enamel hypoplasia-nail defects syndrome (ORPHA:3220, frequent); Neonatal adrenoleukodystrophy (ORPHA:44, very frequent); 1 more
- BAZ1B: Williams syndrome (ORPHA:904, very frequent)
- ADAR: Aicardi-Goutières syndrome (ORPHA:51, frequent)
- MRPS25: combined oxidative phosphorylation deficiency 50 (OMIM:619025, 1/1)
- IFT54: Senior-Loken syndrome (ORPHA:3156, very frequent)
- NPAP1: Prader-Willi syndrome (OMIM:176270, very frequent)
- FANCL: Fanconi anemia (ORPHA:84, very frequent)
- ASCC3: intellectual developmental disorder, autosomal recessive 81 (OMIM:620700, 1/9)
- RAB3GAP2: Martsolf syndrome 1 (OMIM:212720, 1/2); Micro syndrome (ORPHA:2510, very frequent); Cataract-intellectual disability-hypogonadism syndrome (ORPHA:1387, very frequent)
- PRR12: neuroocular syndrome 1 (OMIM:619539, 2/5)
- CRIPTO: Semilobar holoprosencephaly (ORPHA:220386, very frequent); Microform holoprosencephaly (ORPHA:280200, frequent); Midline interhemispheric variant of holoprosencephaly (ORPHA:93926, very frequent); 2 more
- PRDM16: 1p36 deletion syndrome (ORPHA:1606, occasional)
- TMEM216: Orofaciodigital syndrome type 6 (ORPHA:2754, frequent)
- LEMD2: Marbach-Rustad progeroid syndrome (OMIM:619322, 1/2)
- TAOK1: developmental delay with or without intellectual impairment or behavioral abnormalities (OMIM:619575, 4/20)
- RIPPLY2: Autosomal recessive spondylocostal dysostosis (ORPHA:2311, very frequent)
- GATA1 (GATA binding protein 1): Diamond-Blackfan anemia (ORPHA:124, occasional)
- BBS7: Bardet-Biedl syndrome (ORPHA:110, frequent)
- SPTSSA: spastic paraplegia 90A, autosomal dominant (OMIM:620416, 2/2); spastic paraplegia 90B, autosomal recessive (OMIM:620417, 1/1)
- MAPK1: Distal 22q11.2 microdeletion syndrome (ORPHA:261330, very frequent)
- PEX26 (peroxisomal biogenesis factor 26): Infantile Refsum disease (ORPHA:772, very frequent); Neonatal adrenoleukodystrophy (ORPHA:44, very frequent); Zellweger syndrome (ORPHA:912, very frequent)
- SMG9: NEURODEVELOPMENTAL DISORDER WITH INTENTION TREMOR, PYRAMIDAL SIGNS, DYSPRAXIA, AND OCULAR ANOMALIES (OMIM:619995, 1/5)
- IPO8: VISS syndrome (OMIM:619472, 2/9)
- POLA1: X-linked intellectual disability, Van Esch type (ORPHA:163976, very frequent); X-linked intellectual disability, van Esch type (OMIM:301030, 8/9)
- FGF23: autosomal dominant hypophosphatemic rickets (OMIM:193100)
- ERCC6: COFS syndrome (ORPHA:1466, very frequent)
- CYB5A: 46,XY difference of sex development due to isolated 17,20-lyase deficiency (ORPHA:90796, frequent)
- COL11A1: Fibrochondrogenesis (ORPHA:2021, very frequent); Marshall syndrome (ORPHA:560, very frequent); Marshall syndrome (OMIM:154780)
- ACP5: Spondyloenchondrodysplasia (ORPHA:1855, frequent); Spondyloenchondrodysplasia with immune dysregulation (OMIM:607944, 4/4)
- EFL1: Shwachman-Diamond syndrome (ORPHA:811, frequent); Shwachman-Diamond syndrome 2 (OMIM:617941)
- ERCC3: Xeroderma pigmentosum-Cockayne syndrome complex (ORPHA:220295, very frequent); trichothiodystrophy 2, photosensitive (OMIM:616390, 1/2); xeroderma pigmentosum group B (OMIM:610651); 1 more
- ZMPSTE24: Mandibuloacral dysplasia with type B lipodystrophy (ORPHA:90154, frequent)
- CCDC134: osteogenesis imperfecta, type XXII (OMIM:619795, 3/3)
- DOT1L: Nil-Deshwar neurodevelopmental syndrome (OMIM:621265, 4/6)
- WBP4: NEURODEVELOPMENTAL DISORDER WITH HYPOTONIA, FEEDING DIFFICULTIES, FACIAL DYSMORPHISM, AND BRAIN ABNORMALITIES (OMIM:620852, 4/6)
- PORCN: focal dermal hypoplasia (OMIM:305600); Focal dermal hypoplasia (ORPHA:2092, frequent)
- B3GAT3: Larsen-like syndrome, B3GAT3 type (OMIM:245600, 18/22)
- STIL: Semilobar holoprosencephaly (ORPHA:220386, very frequent); Midline interhemispheric variant of holoprosencephaly (ORPHA:93926, very frequent); Lobar holoprosencephaly (ORPHA:93924, frequent); 2 more
- LAS1L: Wilson-Turner syndrome (ORPHA:3459, very frequent)
- SPARC: osteogenesis imperfecta type 17 (OMIM:616507, 1/2)
- KDM3B: Diets-Jongmans syndrome (OMIM:618846, 8/16)
- ARL6: Bardet-Biedl syndrome (ORPHA:110, frequent)
- ACTL6B: Non-specific early-onset epileptic encephalopathy (ORPHA:442835, occasional)
- HNRNPA2B1: Inclusion body myopathy with Paget disease of bone and frontotemporal dementia (ORPHA:52430, frequent)
- DPH5: neurodevelopmental disorder with short stature, prominent forehead, and feeding difficulties (OMIM:620070, 4/4)
- NOP10: Dyskeratosis congenita (ORPHA:1775, frequent)
- ZBTB18 (zinc finger and BTB domain containing 18): Distal deletion 1q syndrome (ORPHA:36367, very frequent); intellectual developmental disorder, autosomal dominant 22 (OMIM:612337, 1/1)
- GDNF: Hirschsprung disease (ORPHA:388, occasional)
- HSD11B2: Apparent mineralocorticoid excess (ORPHA:320, frequent); apparent mineralocorticoid excess (OMIM:218030)
- CDCA7: ICF syndrome (ORPHA:2268, very frequent)
- SLC35A2: SLC35A2-CDG (ORPHA:356961, frequent)
- KIFBP: Goldberg-Shprintzen megacolon syndrome (ORPHA:66629, very frequent)
- HBA1: Alpha-thalassemia-intellectual disability syndrome linked to chromosome 16 (ORPHA:98791, frequent)
- PDPN: 1p36 deletion syndrome (ORPHA:1606, occasional)
- FRA10AC1: neurodevelopmental disorder with growth retardation, dysmorphic facies, and corpus callosum abnormalities (OMIM:620113, 5/5)
- TRIP13: Mosaic variegated aneuploidy syndrome (ORPHA:1052, very frequent); mosaic variegated aneuploidy syndrome 3 (OMIM:617598, 1/1)
- ZSWIM7: 46,XX gonadal dysgenesis (ORPHA:243, occasional)
- ATM: Ataxia-telangiectasia (ORPHA:100, frequent); ataxia telangiectasia (OMIM:208900)
- GTF2H5: trichothiodystrophy 3, photosensitive (OMIM:616395, 2/3)
- ACTG1: Baraitser-winter syndrome 2 (OMIM:614583, 3/7)
- PTCH1: Semilobar holoprosencephaly (ORPHA:220386, very frequent); Microform holoprosencephaly (ORPHA:280200, frequent); Midline interhemispheric variant of holoprosencephaly (ORPHA:93926, very frequent); 2 more
- SNRPN: Prader-Willi syndrome due to paternal deletion of 15q11q13 type 2 (ORPHA:177904, frequent); Prader-Willi syndrome due to paternal deletion of 15q11q13 type 1 (ORPHA:177901, frequent); Prader-Willi syndrome due to imprinting mutation (ORPHA:177910, frequent); 2 more
- MRE11: Ataxia-telangiectasia-like disorder (ORPHA:251347, very rare)
- H19: Silver-Russell syndrome due to an imprinting defect of 11p15 (ORPHA:231140, very frequent); Silver-Russell syndrome due to 11p15 microduplication (ORPHA:231144, frequent)
- MYL11: arthrogryposis, distal, type 1C (OMIM:619110, 5/10)
- MED12: Hardikar syndrome (ORPHA:1415, frequent); FG syndrome type 1 (ORPHA:93932, frequent); FG syndrome 1 (OMIM:305450, 2/9); 1 more
- FKBP10: Bruck syndrome (ORPHA:2771, very frequent); Bruck syndrome 1 (OMIM:259450); osteogenesis imperfecta type 11 (OMIM:610968, 3/3)
- CCN2: spondyloepimetaphyseal dysplasia, Li-Shao-Li type (OMIM:621099, 8/14)
- UBR1: Johanson-Blizzard syndrome (ORPHA:2315, very frequent); Johanson-Blizzard syndrome (OMIM:243800)
- MT-CO1: MELAS (ORPHA:550, frequent)
- CILK1: Cranioectodermal dysplasia 6 (OMIM:621337, 2/2)
- SPART: Autosomal recessive spastic paraplegia type 20 (ORPHA:101000, frequent); Troyer syndrome (OMIM:275900)
- DGCR6: velocardiofacial syndrome (OMIM:192430, 24/38)
- CYP17A1: 46,XY difference of sex development due to isolated 17,20-lyase deficiency (ORPHA:90796, frequent)
- SKIC2: Trichohepatoenteric syndrome (ORPHA:84064, frequent)
- SRD5A3: Kahrizi syndrome (OMIM:612713, 3/3)
- TRMT10A: microcephaly, short stature, and impaired glucose metabolism 1 (OMIM:616033, 3/3)
- SZT2: Non-specific early-onset epileptic encephalopathy (ORPHA:442835, occasional)
- LUZP1: 1p36 deletion syndrome (ORPHA:1606, occasional)
- RBM8A: thrombocytopenia-absent radius syndrome (OMIM:274000, 7%)
- SF3B4: Nager acrofacial dysostosis (OMIM:154400, 2/2)
- HELLS: ICF syndrome (ORPHA:2268, very frequent)
- LONP1: CODAS syndrome (ORPHA:1458, very frequent); CODAS syndrome (OMIM:600373, 7/12)
- CEP152: Seckel syndrome (ORPHA:808, very frequent); Seckel syndrome 5 (OMIM:613823, 8/8); Autosomal recessive primary microcephaly (ORPHA:2512, very frequent)
- SIX2: SIX2-related frontonasal dysplasia (ORPHA:488437, frequent)
- INPP4A: neurodevelopmental disorder with growth impairment, quadriparesis, and poor or absent speech (OMIM:621354, 7/12)
- SULT2B1 (sulfotransferase family 2B member 1): Congenital ichthyosiform erythroderma (ORPHA:79394, occasional)
- ADAMTSL2: geleophysic dysplasia 1 (OMIM:231050, 20/20); Geleophysic dysplasia (ORPHA:2623, very frequent)
- CRNKL1: progressive microcephaly with simplified gyral pattern and cerebellar hypoplasia (OMIM:621436, 3/7)
- NPHP4: Senior-Loken syndrome (ORPHA:3156, very frequent)
- STAT3: STAT3-related early-onset multisystem autoimmune disease (OMIM:615952, 12/16)
- PAPPA2 (pappalysin 2): Short stature, Dauber-Argente type (OMIM:619489, 2/2)
- MKKS: McKusick-Kaufman syndrome (ORPHA:2473, occasional); Bardet-Biedl syndrome (ORPHA:110, frequent)
- DHRS3: craniosynostosis-scoliosis syndrome (OMIM:621499, 1/1)
- ATP1A2: Non-specific early-onset epileptic encephalopathy (ORPHA:442835, occasional)
- BMPR1B: Brachydactyly type C (ORPHA:93384, occasional); Brachydactyly type A1 (ORPHA:93388, very frequent); Fibular aplasia-complex brachydactyly syndrome (ORPHA:2639, very frequent)
- COL1A1: Arthrochalasia Ehlers-Danlos syndrome (ORPHA:1899, frequent); combined osteogenesis imperfecta and Ehlers-Danlos syndrome 1 (OMIM:619115, 11/12); osteogenesis imperfecta type 4 (OMIM:166220)
- PEX13 (peroxisomal biogenesis factor 13): Infantile Refsum disease (ORPHA:772, very frequent); Neonatal adrenoleukodystrophy (ORPHA:44, very frequent); Zellweger syndrome (ORPHA:912, very frequent)
- HMGB3: X-linked colobomatous microphthalmia-microcephaly-intellectual disability-short stature syndrome (OMIM:300915, 3/4)
- CDK13: congenital heart defects, dysmorphic facial features, and intellectual developmental disorder (OMIM:617360, 2/5)
- SOHLH1 (spermatogenesis and oogenesis specific basic helix-loop-helix 1): ovarian dysgenesis 5 (OMIM:617690, 2/4)
- TUBGCP6: Autosomal recessive chorioretinopathy-microcephaly syndrome (ORPHA:2518, frequent); microcephaly and chorioretinopathy 1 (OMIM:251270)
- IGFALS (insulin like growth factor binding protein acid labile subunit): Short stature due to primary acid-labile subunit deficiency (ORPHA:140941, very frequent)
- HCFC1: methylmalonic acidemia with homocystinuria, type cblX (OMIM:309541)
- BRD4: Cornelia de Lange syndrome (ORPHA:199, very frequent)
- RAB23: RAB23-related Carpenter syndrome (OMIM:201000)
- PLEC: epidermolysis bullosa simplex 5B, with muscular dystrophy (OMIM:226670)
- SMS: intellectual developmental disorder, X-linked, syndromic, Snyder-Robinson type (OMIM:309583); X-linked intellectual disability, Snyder type (ORPHA:3063, very rare)
- UBE3A: 15q11q13 microduplication syndrome (ORPHA:238446, occasional)
- SLC19A2 (solute carrier family 19 member 2): thiamine-responsive megaloblastic anemia syndrome (OMIM:249270); Thiamine-responsive megaloblastic anemia syndrome (ORPHA:49827, occasional)
- CLIP2 (CAP-Gly domain containing linker protein 2): Williams syndrome (ORPHA:904, very frequent)
- LMNA: Mandibuloacral dysplasia with type A lipodystrophy (ORPHA:90153, very frequent); Atypical Werner syndrome (ORPHA:79474, very frequent); familial partial lipodystrophy, Dunnigan type (OMIM:151660, 1/5)
- DVL1: autosomal dominant Robinow syndrome 1 (OMIM:180700, 6/6); autosomal dominant Robinow syndrome 2 (OMIM:616331, 5/20); Autosomal dominant Robinow syndrome (ORPHA:3107, frequent)
- PACS2: Non-specific early-onset epileptic encephalopathy (ORPHA:442835, occasional)
- LEPR: obesity due to leptin receptor gene deficiency (OMIM:614963)
- SIL1: Marinesco-Sjogren syndrome (OMIM:248800, 18/30)
- THUMPD1: neurodevelopmental disorder with speech delay and variable ocular anomalies (OMIM:619989, 3/10)
- EHMT1: Kleefstra syndrome 1 (OMIM:610253, 10/111); Kleefstra syndrome due to a point mutation (ORPHA:261652, occasional)
- KDM5C: KDM5C-related syndromic X-linked intellectual disability (ORPHA:85279, frequent); intellectual developmental disorder, X-linked, syndromic, Claes-Jensen type (OMIM:300534, 13/18)
- EFTUD2: Mandibulofacial dysostosis-microcephaly syndrome (ORPHA:79113, very frequent); mandibulofacial dysostosis-microcephaly syndrome (OMIM:610536)
- SAMD9: MIRAGE syndrome (OMIM:617053)
- TBX6: Autosomal recessive spondylocostal dysostosis (ORPHA:2311, very frequent)
- DPP6: Autosomal dominant primary microcephaly (ORPHA:2514, very frequent); intellectual developmental disorder, autosomal dominant 33 (OMIM:616311, 5/6)
- PTRH2: neurologic, endocrine, and pancreatic disease, multisystem, infantile-onset 1 (OMIM:616263)
- GBA1: Gaucher disease type 3 (ORPHA:77261, occasional); Gaucher disease type 1 (ORPHA:77259, occasional); Gaucher disease type III (OMIM:231000)
- ALG2: congenital disorder of glycosylation, type Ii (OMIM:607906, 1/3)
- SHH: Semilobar holoprosencephaly (ORPHA:220386, very frequent); Microform holoprosencephaly (ORPHA:280200, frequent); solitary median maxillary central incisor syndrome (OMIM:147250, 7/14); 4 more
- DHCR24: desmosterolosis (OMIM:602398, 4/4)
- FKBP6: Williams syndrome (ORPHA:904, very frequent)
- ERCC5: COFS syndrome (ORPHA:1466, very frequent); Xeroderma pigmentosum-Cockayne syndrome complex (ORPHA:220295, very frequent); Xeroderma pigmentosum (ORPHA:910, occasional)
- ANKRD17: Chopra-Amiel-Gordon syndrome (OMIM:619504, 12/31)
- MAST1: mega-corpus-callosum syndrome with cerebellar hypoplasia and cortical malformations (OMIM:618273, 2/6)
- ATRIP: Seckel syndrome (ORPHA:808, very frequent)
- AP1B1: ichthyosiform erythroderma, corneal involvement, and hearing loss (OMIM:242150)
- SLC34A3: Hereditary hypophosphatemic rickets with hypercalciuria (ORPHA:157215, occasional)
- COL11A2: Fibrochondrogenesis (ORPHA:2021, very frequent); otospondylomegaepiphyseal dysplasia, autosomal recessive (OMIM:215150, 3/3)
- PHEX: X-linked dominant hypophosphatemic rickets (OMIM:307800)
- LRP5: Osteoporosis-pseudoglioma syndrome (ORPHA:2788, occasional); osteoporosis-pseudoglioma syndrome (OMIM:259770, 2/4)
- GATA4: 8p23.1 microdeletion syndrome (ORPHA:251071, frequent)
- INTS8: neurodevelopmental disorder with cerebellar hypoplasia and spasticity (OMIM:618572, 2/2)
- XYLT2 (xylosyltransferase 2): spondylo-ocular syndrome (OMIM:605822, occasional); Spondylo-ocular syndrome (ORPHA:85194, occasional)
- HPRT1: Lesch-Nyhan syndrome (OMIM:300322)
- FANCM: Fanconi anemia (ORPHA:84, very frequent)
- BBS4: Bardet-Biedl syndrome (ORPHA:110, frequent)
- MFSD2A: Autosomal recessive primary microcephaly (ORPHA:2512, very frequent)
- CRKL (CRK like proto-oncogene, adaptor protein): Distal 22q11.2 microdeletion syndrome (ORPHA:261330, very frequent)
- IKBKG: incontinentia pigmenti (OMIM:308300)
- TBC1D20: Warburg micro syndrome 4 (OMIM:615663, 5/5); Micro syndrome (ORPHA:2510, very frequent)
- DSTYK: Autosomal recessive spastic paraplegia type 23 (ORPHA:101003, occasional)
- MAGEL2: Prader-Willi syndrome (OMIM:176270, very frequent); Schaaf-Yang syndrome (ORPHA:398069, frequent); Prader-Willi syndrome due to paternal deletion of 15q11q13 type 2 (ORPHA:177904, frequent); 4 more
- IFIH1: Aicardi-Goutières syndrome (ORPHA:51, frequent); Singleton-Merten syndrome 1 (OMIM:182250, 6/9)
- PCNT: Seckel syndrome (ORPHA:808, very frequent)
- EFNB1: craniofrontonasal syndrome (OMIM:304110)
- THG1L: spinocerebellar ataxia, autosomal recessive 28 (OMIM:618800)
- HLA-DQB1: celiac disease (OMIM:212750)
- SLC34A1: Fanconi renotubular syndrome 2 (OMIM:613388, 2/2); Hereditary hypophosphatemic rickets with hypercalciuria (ORPHA:157215, occasional)
- NAA60: basal ganglia calcification, idiopathic, 9, autosomal recessive (OMIM:620786, 1/10)
- FSHR: 46,XX gonadal dysgenesis (ORPHA:243, occasional)
- PIK3CD: Activated PI3K-delta syndrome 1 (ORPHA:693661, occasional)
- ASPM: microcephaly 5, primary, autosomal recessive (OMIM:608716, 16/22); Autosomal recessive primary microcephaly (ORPHA:2512, very frequent)
- CELF2: Non-specific early-onset epileptic encephalopathy (ORPHA:442835, occasional)
- IGF2: Silver-Russell syndrome due to an imprinting defect of 11p15 (ORPHA:231140, very frequent); Silver-Russell syndrome due to 11p15 microduplication (ORPHA:231144, frequent); Silver-Russell syndrome 3 (OMIM:616489, 4/4)
- DACT1: Townes-Brocks syndrome (ORPHA:857, occasional)
- HLA-DQA1: celiac disease (OMIM:212750)
- SHOX: SHOX-related short stature (OMIM:300582); SHOX-related short stature (ORPHA:314795, very frequent)
- AP4E1 (adaptor related protein complex 4 subunit epsilon 1): hereditary spastic paraplegia 51 (OMIM:613744); Severe intellectual disability and progressive spastic paraplegia (ORPHA:280763, frequent)
- RIN2: RIN2 syndrome (OMIM:613075)
- DGCR2: velocardiofacial syndrome (OMIM:192430, 24/38)
- RPS23: brachycephaly, trichomegaly, and developmental delay (OMIM:617412, 1/2)
- IARS2: Cataract-growth hormone deficiency-sensory neuropathy-sensorineural hearing loss-skeletal dysplasia syndrome (ORPHA:436174, very frequent); cataract-growth hormone deficiency-sensory neuropathy-sensorineural hearing loss-skeletal dysplasia syndrome (OMIM:616007, 1/1)
- CACNA2D1 (calcium voltage-gated channel auxiliary subunit alpha2delta 1): Non-specific early-onset epileptic encephalopathy (ORPHA:442835, occasional)
- FUT8: congenital disorder of glycosylation with defective fucosylation 1 (OMIM:618005, 3/3)
- NPHP1 (nephrocystin 1): Senior-Loken syndrome (ORPHA:3156, very frequent); Bardet-Biedl syndrome (ORPHA:110, frequent)
- IQSEC1: intellectual developmental disorder with short stature and behavioral abnormalities (OMIM:618687, 5/5)
- TRA2B: Ramond-Elliott neurodevelopmental syndrome (OMIM:621421, 4/11)
- RYR1: King Denborough syndrome (OMIM:619542, 2/4)
- TRPV4: Autosomal dominant brachyolmia (ORPHA:93304, very frequent); spondyloepiphyseal dysplasia Maroteaux type (OMIM:184095, 7/7); Charcot-Marie-Tooth disease axonal type 2C (OMIM:606071, occasional)
- GK: inborn glycerol kinase deficiency (OMIM:307030)
- EBP: MEND syndrome (OMIM:300960); MEND syndrome (ORPHA:401973, frequent); X-linked dominant chondrodysplasia punctata (ORPHA:35173, frequent)
- SPEN: 1p36 deletion syndrome (ORPHA:1606, occasional)
- PSMB8: proteasome-associated autoinflammatory syndrome 1 (OMIM:256040, 11/12)
- DPF2: Coffin-Siris syndrome 7 (OMIM:618027, 4/8)
- GNPTAB: Mucolipidosis type II (ORPHA:576, very frequent); mucolipidosis type III, alpha/beta (OMIM:252600); Mucolipidosis type III alpha/beta (ORPHA:423461, very frequent)
- RPL35A: Diamond-Blackfan anemia 5 (OMIM:612528); Diamond-Blackfan anemia (ORPHA:124, occasional)
- POP1: anauxetic dysplasia 2 (OMIM:617396)
- TRAPPC14: Autosomal recessive primary microcephaly (ORPHA:2512, very frequent)
- RNF113A: trichothiodystrophy 5, nonphotosensitive (OMIM:300953, 2/2)
- IFT52: short-rib thoracic dysplasia 16 with or without polydactyly (OMIM:617102)
- BNIP1: spondyloepiphyseal dysplasia, Holling type (OMIM:621345, 2/2)
- PAN2: developmental delay with variable cardiac and renal congenital anomalies and dysmorphic facies (OMIM:621384, 3/4)
- B3GALT6: Ehlers-Danlos syndrome, spondylodysplastic type, 2 (OMIM:615349, 10/10)
- ATP1A3: Non-specific early-onset epileptic encephalopathy (ORPHA:442835, occasional)
- STAG2: Xq25 microduplication syndrome (ORPHA:521258, occasional); Semilobar holoprosencephaly (ORPHA:220386, very frequent); Alobar holoprosencephaly (ORPHA:93925, very frequent); 1 more
- SOX3: Non-acquired panhypopituitarism (ORPHA:90695, frequent); Septo-optic dysplasia spectrum (ORPHA:3157, frequent); X-linked intellectual disability with isolated growth hormone deficiency (ORPHA:67045, very frequent); 1 more
- NPM1: Dyskeratosis congenita (ORPHA:1775, frequent)
- PDE6D: Orofaciodigital syndrome type 6 (ORPHA:2754, frequent)
- PTEN: Cowden syndrome (ORPHA:201, occasional); Juvenile polyposis of infancy (ORPHA:79076, occasional); Bannayan-Riley-Ruvalcaba syndrome (ORPHA:109, very frequent)
- ARSB: mucopolysaccharidosis type 6 (OMIM:253200, 28/28)
- ARX: corpus callosum agenesis-abnormal genitalia syndrome (OMIM:300004); Corpus callosum agenesis-abnormal genitalia syndrome (ORPHA:2508, very frequent)
- ERCC4: Fanconi anemia complementation group Q (OMIM:615272, 2/2); Fanconi anemia (ORPHA:84, very frequent); Xeroderma pigmentosum-Cockayne syndrome complex (ORPHA:220295, very frequent); 2 more
- HNRNPU: 1q44 microdeletion syndrome (ORPHA:238769, frequent)
- DAP3: Perrault syndrome 7 (OMIM:621101, 1/1)
- SMPD1: Niemann-Pick disease type B (OMIM:607616); Niemann-Pick disease type A (OMIM:257200); Chronic visceral acid sphingomyelinase deficiency (ORPHA:77293, frequent); 1 more
- COG7: COG7-congenital disorder of glycosylation (OMIM:608779)
- DNMT3B: immunodeficiency-centromeric instability-facial anomalies syndrome 1 (OMIM:242860); ICF syndrome (ORPHA:2268, very frequent)
- ZNF407: short stature, impaired intellectual development, microcephaly, hypotonia, and ocular anomalies (OMIM:619557, 1/2)
- RNF216: Cerebellar ataxia-hypogonadism syndrome (ORPHA:1173, occasional)
- PDCD6IP: Autosomal recessive primary microcephaly (ORPHA:2512, very frequent)
- ARPC4: developmental delay, language impairment, and ocular abnormalities (OMIM:620141, 1/7)
- MT-TW: MELAS (ORPHA:550, frequent)
- ERBB3: Hirschsprung disease (ORPHA:388, occasional)
- MT-ATP6: NARP syndrome (ORPHA:644, frequent); Isolated ATP synthase deficiency (ORPHA:254913, occasional)
- ABCB11: progressive familial intrahepatic cholestasis type 2 (OMIM:601847)
- IKZF2: immunodysregulation with variable immunodeficiency and autoimmunity (OMIM:621233, 1/1)
- RREB1 (ras responsive element binding protein 1): 22q11.2 deletion syndrome (ORPHA:567, frequent)
- SLC26A4 (solute carrier family 26 member 4): Thyroid hypoplasia (ORPHA:95720, frequent); Athyreosis (ORPHA:95713, frequent)
- MT-ND6 (mitochondrially encoded NADH dehydrogenase 6): MELAS (ORPHA:550, frequent)
- ORAI1: Stormorken-Sjaastad-Langslet syndrome (ORPHA:3204, very frequent)
- TRAF7: cardiac, facial, and digital anomalies with developmental delay (OMIM:618164, 12/42)
- RAB39B: intellectual developmental disorder, X-linked 72 (OMIM:300271, 4/9)
- EIF4A2: neurodevelopmental disorder with hypotonia and speech delay, with or without seizures (OMIM:620455, 1/1)
- MYMX: Carey-Fineman-Ziter syndrome (ORPHA:1358, frequent)
- PLK4: microcephaly and chorioretinopathy 2 (OMIM:616171, 6/6); Seckel syndrome (ORPHA:808, very frequent); Autosomal recessive chorioretinopathy-microcephaly syndrome (ORPHA:2518, frequent)
- PIEZO2: Gordon syndrome (ORPHA:376, occasional); arthrogryposis- oculomotor limitation-electroretinal anomalies syndrome (OMIM:108145, 3/3); Gordon syndrome (OMIM:114300, 9/11); 1 more
- FAM149B1: Orofaciodigital syndrome type 6 (ORPHA:2754, frequent)
- RB1: Monosomy 13q14 syndrome (ORPHA:1587, very frequent)
- CTC1 (CST telomere replication complex component 1): cerebroretinal microangiopathy with calcifications and cysts 1 (OMIM:612199); Dyskeratosis congenita (ORPHA:1775, frequent)
- CWC27: Brachydactyly-short stature-retinitis pigmentosa syndrome (ORPHA:166035, very frequent); metaphyseal chondrodysplasia-retinitis pigmentosa syndrome (OMIM:250410, 6/10)
- ARVCF: 22q11.2 deletion syndrome (ORPHA:567, frequent)
- GMPPA: Triple A syndrome (ORPHA:869, frequent)
- RECQL4: Baller-Gerold syndrome (OMIM:218600); rapadilino syndrome (OMIM:266280, 13/14); Rothmund-Thomson syndrome type 2 (OMIM:268400, 13/13); 2 more
- FANCE (FA complementation group E): Fanconi anemia (ORPHA:84, very frequent); Fanconi anemia complementation group E (OMIM:600901)
- RPL26: Diamond-Blackfan anemia (ORPHA:124, occasional); Diamond-Blackfan anemia 11 (OMIM:614900, 1/1)
- IGBP1 (immunoglobulin binding protein 1): Corpus callosum agenesis-intellectual disability-coloboma-micrognathia syndrome (ORPHA:52055, very frequent); corpus callosum, agenesis of, with impaired intellectual development, ocular coloboma, and micrognathia (OMIM:300472, 2/2)
- ARPC5: immunodeficiency 113 with autoimmunity and autoinflammation (OMIM:620565, 1/2)
- TBCE: Sanjad-Sakati syndrome (ORPHA:2323, very frequent)
- COA3: mitochondrial complex IV deficiency, nuclear type 14 (OMIM:619058, 1/1)
- TUBB2B: Dysequilibrium syndrome (ORPHA:1766, frequent)
- RAB3GAP1: Warburg micro syndrome 1 (OMIM:600118); Martsolf Syndrome 2 (OMIM:619420, 3/3); Micro syndrome (ORPHA:2510, very frequent); 1 more
- CSPP1: Joubert syndrome with Jeune asphyxiating thoracic dystrophy (ORPHA:397715, occasional)
- SMARCA4: intellectual disability, autosomal dominant 16 (OMIM:614609)
- MMP23B: 1p36 deletion syndrome (ORPHA:1606, occasional)
- SCN3A: Non-specific early-onset epileptic encephalopathy (ORPHA:442835, occasional)
- LZTR1: Noonan syndrome 10 (OMIM:616564, 15/17); Noonan syndrome (ORPHA:648, very frequent); Noonan syndrome 2 (OMIM:605275, 14/24)
- PEX6: Infantile Refsum disease (ORPHA:772, very frequent); Deafness-enamel hypoplasia-nail defects syndrome (ORPHA:3220, frequent); Neonatal adrenoleukodystrophy (ORPHA:44, very frequent); 1 more

Identifier: HP:0004322
Synonyms: Decreased body height; Height less than 3rd percentile; Small stature; Stature below 3rd percentile
Parent terms: is a Abnormality of body height; is a Growth delay
Child terms with annotated genes: Pituitary dwarfism (10); Disproportionate short stature (144); Proportionate short stature (158); Birth length less than 3rd percentile (16)
